microRNA set: ACGGCAA
Species: Homo sapiens
Database: miEAA, miRBase Seed family mature

microRNAs (2):
hsa-miR-4445-3p hsa-miR-548al
